Organism: Homo sapiens
Source: Harmonizome dataset Pathway Commons Protein-Protein Interactions
Set type: interacting protein
Association: protein-protein associations from low-throughput or high-throughput protein-protein interaction data
Measurement: association by data aggregation

Genes (12):
ERBB2, APP, ERBB4, LRP2, EGFR, ITGB2, UBC, LRP1, ITGB1, ITGB7, HTR2A, ITGB3

Gene list: ANKS1B
ankyrin repeat and sterile alpha motif domain containing 1B. This gene encodes a multi-domain protein that is predominantly expressed in brain and testis. This protein interacts with amyloid beta protein precursor (AbetaPP) and may have a role in normal brain development, and in the pathogenesis of Alzheimer's disease. Expression of this gene has been shown to be elevated in patients with pre-B cell acute lymphocytic leukemia associated with t(1;19) translocation. Alternatively spliced transcript variants encoding different isoforms (some with different subcellular localization, PMID:15004329) have been described for this gene. [provided by RefSeq, Aug 2011] (NCBI Entrez Gene Database, 56899)
Link: http://www.ncbi.nlm.nih.gov/gene/56899
